Organism: Mus musculus
Source: Alliance of Genome Resources disease annotations
Evidence codes: IEA electronic annotation; TAS traceable author statement

Associated genes (3):
- Cdk4 (cyclin dependent kinase 4): implicated via orthology, IEA based on CAK1 (Sce)
- Cdk6 (cyclin dependent kinase 6): implicated via orthology, IEA based on CAK1 (Sce)
- Ctns: implicated, TAS (Ctns<tm1Antc>) PMID:12370309 | implicated via orthology, IEA based on CTNS (Hsa); IEA based on CTNS (Hsa), Ctns (Rno), ERS1 (Sce), ctns (Dre), ctns-1 (Cel)

Disease: cystinosis
A lysosomal storage disease characterized by the abnormal accumulation of cystine in the lysosomes. It follows an autosomal recessive inheritance pattern and that has material basis in mutations in the CTNS gene, located on chromosome 17.
Identifier: DOID:1064
Synonyms: CTNS; cystine diatheses; Cystine Diathesis; Cystine Disease; cystine diseases; Cystine Storage Disease
Parent terms: is a autosomal recessive disease; is a lysosomal storage disease
